Relations of Homo sapiens CIAO2B in curated interaction databases, through Pathway Commons

CIAO2B interacts with ABCE1 (BioGRID) [PMID 23891004]; ACAA2 (BioGRID) [PMID 24981860]; BAG5 (BioGRID) [PMID 23891004]; BRD4 (BioGRID) [PMID 32416067]; BRIP1 (IntAct/BioGRID) [PMID 23585563]; CASP6 (IntAct) [PMID 32814053]; CCDC61 (IntAct) [PMID 31789463]; CCK (IntAct) [PMID 32814053]; CCNF (BioGRID) [PMID 36114006]; CDC42EP1 (BioGRID) [PMID 23891004]; CDK1 (BioGRID) [PMID 24981860]; CDKAL1 (IntAct/BioGRID) [PMID 23891004, 28178521, 33961781]; CEP57 (BioGRID) [PMID 23443559]; CEP76 (BioGRID) [PMID 23443559]; CETN2 (BioGRID) [PMID 23891004]; CIAO1 (IntAct/BioGRID/HPRD) [PMID 16189514, 21516116, 22678361, 22939629, 23585563, 23891004 and 7 more]; CIAO2A (BioGRID) [PMID 24981860]; CIAO3 (IntAct/BioGRID) [PMID 23585563, 23891004]; CNP (BioGRID) [PMID 23891004]; COMTD1 (BioGRID) [PMID 33961781]; CSE1L (IntAct) [PMID 28178521]; CTU1 (BioGRID) [PMID 23891004]; CTU2 (BioGRID) [PMID 23891004]; CUL3 (BioGRID) [PMID 35563538]; DCP2 (BioGRID) [PMID 23891004].
CIAO2B interacts with DDX56 (BioGRID) [PMID 24981860]; DNA2 (BioGRID) [PMID 23891004, 33961781]; DNAJB6 (BioGRID) [PMID 23891004]; DONSON (BioGRID) [PMID 28191891]; DSCAM (IntAct) [PMID 35914814]; DUSP9 (BioGRID) [PMID 23891004]; EDC3 (BioGRID) [PMID 23891004]; EDC4 (IntAct) [PMID 28178521]; EGLN3 (BioGRID) [PMID 26972000]; EIF3M (BioGRID) [PMID 23891004]; EIF5A2 (BioGRID) [PMID 23891004]; EIF5AL1 (BioGRID) [PMID 23891004]; ELP1 (IntAct) [PMID 28178521]; ELP2 (BioGRID) [PMID 23891004]; ELP3 (BioGRID) [PMID 23891004]; ELP4 (BioGRID) [PMID 23891004]; ELP5 (BioGRID) [PMID 23891004]; ELP6 (BioGRID) [PMID 23891004]; ERCC2 (IntAct/BioGRID) [PMID 23585563, 23891004, 28178521]; ERRFI1 (BioGRID) [PMID 20351267]; FBXL5 (IntAct/BioGRID) [PMID 24035498, 28514442, 31229404, 33961781]; FGFR3 (IntAct) [PMID 32814053]; FMNL2 (BioGRID) [PMID 23891004]; FMNL3 (BioGRID) [PMID 23891004]; GGT7 (BioGRID) [PMID 23891004].
CIAO2B interacts with GLRX3 (BioGRID) [PMID 23891004]; GRIN2C (IntAct) [PMID 32814053]; GRN (IntAct) [PMID 32814053]; GSN (IntAct) [PMID 32814053]; HSCB (IntAct/BioGRID) [PMID 28380382]; HSPB1 (IntAct) [PMID 32814053]; ILVBL (BioGRID) [PMID 33961781]; IREB2 (BioGRID) [PMID 23891004]; KIF1B (IntAct) [PMID 32814053]; LAMP2 (IntAct) [PMID 32814053]; LRRC59 (IntAct/BioGRID) [PMID 30021884]; LRRK2 (IntAct) [PMID 31046837]; MAK16 (BioGRID) [PMID 23891004]; MAP4K1 (BioGRID) [PMID 32640226]; MCM2 (BioGRID) [PMID 25963833]; MECOM (BioGRID) [PMID 30462309]; MLF2 (IntAct/BioGRID) [PMID 17353931, 23891004]; MMS19 (IntAct/BioGRID) [PMID 22678361, 22678362, 22939629, 23585563, 23891004, 24130505 and 7 more]; MOB3C (BioGRID) [PMID 37536630]; MPPED1 (BioGRID) [PMID 33961781]; MSL1 (BioGRID) [PMID 23891004]; MSL2 (BioGRID) [PMID 23891004]; MTNR1A (IntAct/BioGRID) [PMID 26514267]; NTHL1 (BioGRID) [PMID 23891004]; NUP35 (BioGRID) [PMID 23891004].
CIAO2B interacts with P2RY6 (IntAct/BioGRID) [PMID 30833792]; PAFAH1B1 (BioGRID) [PMID 24981860]; PAK4 (IntAct/BioGRID) [PMID 32707033]; PAXIP1 (BioGRID) [PMID 22990118]; PCBP3 (BioGRID) [PMID 23891004]; PECAM1 (IntAct) [PMID 32814053]; PHLDA3 (IntAct) [PMID 17353931]; PLEKHA4 (BioGRID) [PMID 31091453]; POLD1 (IntAct/BioGRID) [PMID 23891004, 28178521]; POLE (BioGRID) [PMID 23891004]; PPAT (IntAct/BioGRID) [PMID 23891004, 28178521]; PPP1CC (BioGRID) [PMID 23891004]; PRIM1 (IntAct/BioGRID) [PMID 23891004, 28178521]; PRIM2 (IntAct/BioGRID) [PMID 23891004, 28178521]; PRPF40A (IntAct) [PMID 32814053]; PRPS1 (IntAct) [PMID 32814053]; RAB5A (IntAct) [PMID 32814053]; RAF1 (BioGRID) [PMID 23891004]; RAN (IntAct) [PMID 32814053]; RECQL4 (BioGRID) [PMID 29229926]; RIPK4 (IntAct/BioGRID) [PMID 26972000]; RSAD2 (BioGRID) [PMID 28615450]; RTEL1 (IntAct/BioGRID) [PMID 23891004, 28178521]; RUFY1 (BioGRID) [PMID 36282215]; SHISAL1 (BioGRID) [PMID 33961781].
CIAO2B interacts with SINHCAF (BioGRID) [PMID 22865885]; SLC15A3 (IntAct/BioGRID) [PMID 30833792]; SLC16A11 (IntAct) [PMID 28666119]; SLC25A6 (BioGRID) [PMID 23891004]; SLFN11 (BioGRID) [PMID 23891004]; SNX27 (BioGRID) [PMID 34315543]; SON (BioGRID) [PMID 23891004]; SPIN2A (BioGRID) [PMID 23891004]; TDRD3 (BioGRID) [PMID 23891004]; TOP3B (BioGRID) [PMID 23891004, 34709727]; TRIM66 (BioGRID) [PMID 31753913]; TTR (IntAct) [PMID 32814053]; TUBB2A (BioGRID) [PMID 23891004]; TYW1 (IntAct/BioGRID) [PMID 23891004, 28178521]; UBE2K (IntAct) [PMID 32814053]; UNC93B1 (IntAct/BioGRID) [PMID 30833792]; UQCRFS1 (BioGRID) [PMID 24981860]; USP4 (BioGRID) [PMID 23022198]; USPL1 (BioGRID) [PMID 23891004]; VIM (IntAct) [PMID 32814053]; VIRMA (BioGRID) [PMID 29507755]; WFS1 (IntAct) [PMID 32814053]; WNK1 (BioGRID) [PMID 23891004]; YAE1 (BioGRID) [PMID 23891004]; ZNF16 (IntAct) [PMID 21874239].
CIAO2B interacts with ZNF536 (BioGRID) [PMID 23891004]; ZRANB1 (BioGRID) [PMID 35944360].
CIAO2B is affected by tetra-mu3-sulfido-tetrairon (IntAct) [PMID 14681455, 23585563, 34829609].
CIAO2B is in a complex with CIAO1 (IntAct/CORUM) [PMID 14681455, 20797633, 22678361, 23585563, 23891004, 28178521 and 1 more]; CIAO3 (IntAct/CORUM) [PMID 14681455, 22678361, 23585563, 34829609]; ERCC2 (CORUM) [PMID 20797633]; MMS19 (IntAct/CORUM) [PMID 14681455, 20797633, 22678361, 23585563, 23891004, 28178521 and 1 more]; SLC25A5 (CORUM) [PMID 20797633].